# PMC6547541-13059 2019 1713 MOESM2 ESM.xlsx-PageRank DN-Unnamed 9

Organism: Homo sapiens
Source: Enrichr library Rummagene signatures
Set type: gene sets mined from supplementary tables of open-access papers
Resource: https://rummagene.com/

Labelled down (427):
HOXB2, HNRNPUL1, PARP10, E2F3, HSF1, TBL1X, CDC37, TFPT, TRADD, TBL1Y, CDC34, H2AC4, ZNF511, RAF1, NR5A2, PTPA, ERF, NEDD4L, CHMP1A, MAML1, SEC16B, ATF3, SIRT6, TRIM62, RPS2,
PNRC1, FZD2, STRAP, DDX11L8, TAF11, C6, TRIB2, RPLP0, SF3B4, SIX3, TSKU, RPL7, ASCL2, TGIF2, HNRNPR, DDX6, EIF2AK3, EIF2AK4, CTH, MED10, MYBL2, CEBPA, S1PR1, LANCL2, HES6,
CRIP1, GTF2IRD1, NOSTRIN, CILK1, LGR4, MICAL2, TRIM38, MED12, PPRC1, MRTFA, SCRT2, SMARCA2, EIF4G1, MACROH2A2, ARRB1, CBX4, ZMIZ2, HMGA1, SETD1B, POLR2H, TRABD, C4A, NFYC, EIF5, EDC3,
ZNF729, SMO, ATF5, RNF41, SFPQ, CRY2, ZNF99, RBX1, AXIN1, PRCC, YAP1, PTGES2, GTF3C1, ZNF880, INO80E, CAST, NFKBIB, ZNF592, HSBP1, CDX2, IRF6, MNT, MAF1, C5, FABP4,
UBXN2A, MAN2B1, SMARCB1, SMYD3, IRAK1, SOX8, MPV17L2, SMG5, ETS1, RBPJ, PLA2G1B, NUP85, MECP2, MKNK1, TNFSF13, TOB2, PSMB10, INPPL1, RPL9, RNF40, OLIG1, VARS2, MYBBP1A, POFUT1, RB1CC1,
CEBPD, ZFP36, AKNA, NFKB2, ZNF420, CAMK1, EBF1, NKX6-1, WWC1, PFDN1, MED31, MRTFB, ZNF629, NAA60, ZNF710, TRIM8, HINT1, ZNF655, PIWIL4, GSPT1, ERP29, MORF4L1, ARRB2, KAT5, NME1-NME2,
ITGA6, C4B, PTPN22, FGF10, CAMK1D, SUB1, ZNF667, TOP1, RBPMS2, PRDM16, PRR13, SAMHD1, H2AC8, NPNT, SRPK1, USP21, JUN, TET2, MNDA, KIAA1958, KDM6A, UBAP2, CAMKK2, NME2, NPAS2,
GATC, C4B_2, BRF1, EEF2, POLDIP3, SMAD1, RBM15B, CHD8, BAP1, CTNND1, MTA2, BRD2, EMSY, ELP1, TAF8, FRMD8, FBXW11, ATP2B4, WDR5, ACIN1, RAB27A, TRIM24, SCYL1, CDH13, CTNNBIP1,
SPRED2, NSD3, PINK1, TFE3, CTIF, MET, LEFTY1, EPOP, SMARCD1, SORBS3, FRMD8P1, PLA2G10, LBH, MACC1, ACO1, CLPTM1, CAMTA1, MGRN1, RALY, TARS2, CC2D1A, TAF15, ABCF1, SIRT7, ELAVL1,
HIRA, RPLP0P6, STAT1, AKT2, ZFHX3, NOS1, CEBPG, DAPK3, PDPK1, CIC, G6PC1, GTF2H4, RUVBL2, RGS2, MED15, ATP6AP2, OTUD7B, FZD5, TFAM, DNM2, HCFC1, RPS6KB2, USP16, ZBTB3, POM121C,
RNH1, POU2AF1, KDM2A, CRTC2, RLIM, CCNH, TNIP2, SSB, THRAP3, TNFRSF1B, MED25, DNAJC2, MEGF8, HIF1A, ASCL5, PATZ1, KLF6, TP53INP1, POLD1, PTK2B, BCAR1, NACC1, FLII, SAV1, RBM14,
RPL39, EEFSEC, PIR, ESR1, DNTTIP1, IGF2, SLC9A1, MBTD1, DDX11, ZNF704, PIM1, TRIM11, IRF7, IRF5, TAF6, NR2F6, TIPARP, AKAP8, BCL3, SETD7, MIF4GD, POU6F2, MNAT1, ALDH1A2, ASXL3,
ZNF362, PYHIN1, ZNF91, H1-2, MKNK2, NOP2, APBA2, KANK2, PBX1, CA9, FKBP8, ZNF597, MTG1, NFE2L3, APH1A, ERCC3, LTF, PIWIL2, ILK, SMARCD3, LEPR, MAVS, NCOA2, PKIG, HMG20B,
NFKBIL1, MLLT1, TSPAN8, RHOG, ZBTB7A, F2, F2RL1, ONECUT1, SCAP, VTN, GMEB2, RBM14-RBM4, PDPK2P, SMAD6, SCRT1, SNRPA, MED22, RBM39, NFIA, MNX1, E2F1, EGFR, KHSRP, AGT, SRSF9,
CDC6, ZBTB22, CDK9, CCNE1, CSDC2, DDX12P, ZNF208, DOT1L, BCL6B, LSM14A, PROX1, MTA1, TRAF7, CD4, PRKCSH, XRCC6, SNRNP70, ANXA7, F12, APBB1, ARGLU1, CHEK2, P2RY1, MED1, HGS,
RTF1, TADA3, GMCL1, ZNF107, TEAD4, OTX1, MAP2K3, PAWR, PCK1, CTDSP1, PRKDC, EGLN2, U2AF2, TICAM1, PRKD2, NME2P1, POM121, MKKS, NFXL1, EXOSC5, BCL6, GMCL2, LMNA, TCF7L1, MN1,
HMGXB3, REL, MAP3K5, DAXX, POM121B, KDM5C, HNRNPAB, SATB1, HNRNPA0, CELSR2, TARBP2, ZBTB16, GPRC5C, BRD9, ZNF219, SRCAP, TCEA3, BHLHA15, EP300, BUD23, IREB2, ORC1, OVOL1, NR2F2, GREM2,
TCF3, HAMP

Study: PMC6547541
